Organism: Homo sapiens
Source: Enrichr library Jensen TISSUES (part 1 of 6)
Set type: genes or proteins expressed in a tissue or cell type
Resource: http://tissues.jensenlab.org/

Genes (16007):
NPS, PLRG1, MNX1, SLC2A12, UCKL1, RBM26, TAS2R3, SEPTIN6, STX19, TBC1D14, RC3H2, SPIC, RUSC1, OR5V1, YY2, SYTL4, BIRC3, SHISAL1, SHCBP1, TMEM45A, TIMM44, FBXW7, ASB2, SNX31, TAS2R10,
SULT1A4, TSKU, SEPTIN14, GPSM2, LHX2, UBE2D4, NR4A2, DNAJC3, ZFYVE19, FBXO36, DRG2, E7EQU4, WNT7A, CCDC107, FNBP4, PDIA5, IRS2, TFPI2, PMPCB, TMEM248, C4BPB, MYOZ3, DYRK1B, RPAP1, B9D1,
RAB22A, DDX3Y, BLTP3A, TYW2, H6PD, RXRB, EPC1, PLCE1, CENPK, ME2, TARBP2, SPEF2, NMS, CD58, PGBD5, TFDP1, TTC28, COQ9, URI1, RNASE10, LHX1, MGARP, DEFB131A, HNRNPA2B1, PFKM,
CPNE9, MACO1, CALD1, KLF5, NDUFAF2, TGDS, ATXN7L3, SLC22A1, HTR5A, ZNF468, SLC5A6, MTM1, MEX3B, PPM1F, TMEM127, GATD1, NDUFAF4, ZNF66, PSPC1, MRPS16, SLC35E1, PSMG4, FOXD4L5, SPINT2, ZNF843,
DZANK1, VN1R2, UGCG, PEX12, COPE, FRMPD3, AGAP3, SDCBP, CCDC112, PNPLA7, STXBP1, ZHX3, ST3GAL5, NKD1, PDGFRB, CXCL3, ZFP41, IDH2, IL1RAP, TM9SF4, RAB27B, OCRL, STXBP2, CAPN7, SNAPC4,
NR4A1, C6orf132, EFCAB6, KDM6B, MED16, RILPL2, CNOT2, MVB12B, STC1, CD86, HKDC1, MS4A2, SAMD12, UQCC6, ACYP1, EIF3L, RAB2A, COQ2, SLC39A13, EIF2B1, FAM47C, NBPF11, DCAF16, GBA1, XPO7,
ZNF654, ARID4B, HMCN1, DENND2D, GORAB, THAP5, LIFR, LENG9, STX1B, CHRAC1, PBK, UBTF, LCN12, CHMP4C, CCL2, FAM180A, BOLA3, CYB561, SPCS3, SLC22A17, LANCL2, CEMIP, H4C4, REXO2, HNRNPLL,
PNMA8A, TRIM52, SIRT1, LRRK2, POR, RNF157, RELB, TBC1D31, FBXL2, GOLGA8A, MRRF, RIPK2, GMCL1, KRAS, PRTG, GLI3, PNN, ARMC6, COX7C, FPR2, OR11H4, ZNF678, CCN3, LAG3, ZNF598,
GLI2, MID2, THOC7, RALGAPB, HJV, NUDT22, MBD3L3, IQGAP1, TOPAZ1, CLEC12A, SERBP1, D6RHG8, WDHD1, TMEM87B, CLTCL1, CEBPE, NDUFS7, IREB2, KRT76, TET1, DTX1, OR1M1, TMEM150C, ARID1A, HECW1,
THAP7, TMEM128, DCLRE1A, TPRKB, LCE3E, PPARA, SOAT1, TMEM175, DVL2, GLE1, KANK3, NLRX1, FYRD1, CSRNP2, ITGA5, DICER1, ZBTB21, CFAP97, PAXIP1, FAM133B, GDNF, CPSF1, ATP6V1G2, GOLPH3, ZFP28,
ESRP2, MORN2, ITPA, DPM2, CCNL1, PRKAG2, MRM2, COL8A1, ARMC7, PRPS1, ABCA10, RMP64, BTBD19, RNF125, SHANK3, SDF2L1, IQUB, ARRDC1-AS1, PSMD10, TRPM7, ATL3, TNFRSF1B, C1GALT1, PTPRA, YME1L1,
HLA-DRA, DIAPH2, HOXA6, CDK15, ZRANB1, DDX39B, PIGL, PTPRS, KRT83, SSX7, LIN28B, COLEC10, RLIG1, FLCN, SLFN14, ZNF20, SCCPDH, ARL6IP6, SARNP, AAGAB, ZNF846, ANXA1, SRSF1, THAP8, BMI1,
TMEM79, LDB1, BRWD1, WEE1, PPP3R1, LEAP2, MRPL53, CFHR5, INKA2, MTMR11, ZNF772, DUSP9, MRPL40, METTL16, RPL31, KCNK13, RFWD3, FTMT, FAM228B, PRRT2, IGF2BP3, AXDND1, RNPS1, NACA, TMTC3,
MFAP2, GDAP1, KIF17, FBXW2, ALS2, GPM6A, KYAT1, HIVEP2, HTATSF1, ENTPD6, KTN1, DPEP3, PPP4R1L, TMEM161A, CAPZA2, GKAP1, ACAP3, CAMKK1, ZNF613, ARMH3, CST9, ABCD4, SRSF5, GSE1, ABHD12B,
ZNF33B, ITGAD, SZRD1, GRIK1, PAAF1, SLC2A10, SGK2, CRTC1, C1orf53, EXOC5, AGL, PIGB, TCAF1, TMEM209, SPMIP6, METTL15, FGF10, FIG4, PHKB, MAOA, KLHL18, ZNF525, LRRC41, C6orf47, LRIG1,
DRAP1, NBPF10, PILRA, STK36, AIF1, PRKD2, ZSWIM4, EIF4E2, TEX12, TRPA1, LSM4, CSNK1A1L, TRAF3IP2, LSP1, PBX4, PSMC4, CDH24, CLDN6, AIM2, DIP2C-AS1, WHR1, TM6SF1, DMRTC2, CCDC125, CDC42EP2,
FERD3L, IFT74, LDLRAD3, MED20, SHISA5, CHKA, MYO9B, PNP, ZNF84, DGKD, SLC24A1, IFNGR2, UBIAD1, PEX2, AK4, CTSH, PRX, TCAF2, G0S2, H2AC17, DUSP26, MTHFD1L, GFOD2, PRMT3, ALPG,
GRIP1, ANKRD24, NUMB, GLUD2, SNN, GSAP, ZNF45, SPATA13, UNC119, SLFN13, ADCY3, NKAPD1, YARS1, RTP3, ITLN1, RNF32-DT, ZFAND2A, KIF20B, ANKRD53, ZC3H7A, XCR1, VAV1, DMXL2, BCL3, NDN,
LPAR5, ATOSB, PLEKHH2, NFXL1, FTSJ3, SUMO3, KIAA0319L, ENOX1, USP15, SERTAD2, FOXJ2, CCDC186, PABPC3, FLJ22184, YTHDF1, CEP78, TOMM40, NFIL3, CCL11, RASA2, STOX2, HPN, MIPEP, TRIM74, RRP7A,
CEP76, WHAMM, TOR1B, ZNF362, ILKAP, ATP5MF, APOL3, APBA3, GPD1L, GINS3, UNC5D, ZNF280A, TEK, JAM3, DBNDD1, BECN1, TULP2, GIMAP6, CENPA, MAN2B1, ADPRM, TOP2A, TECR, PSME2, TOMM6,
SGTA, YBEY, ADPRS, ARG1, VSTM2L, C2orf42, DCLK2, PLEC, SRBD1, GPBP1L1, MIEN1, MGP, AMN, MUSTN1, CYFIP1, PAGE2, PTRH2, NR2F2, TENT5C, AGTR1, CD276, SMARCA1, FASTKD5, ZNF584, TNFRSF17,
PDCL2, CD28, ASPM, STAT2, MCM6, DNMT3L, IL1R1, PUS10, PSMB7, ATAD2, GAL3ST2, OR10G7, TNFAIP2, DYDC2, MTIF2, LAT2, PIEZO2, AVIL, CCDC74B, PEX39, TELO2, LIPI, KDELR1, STRIP1, CCL18,
UNC13B, PKNOX1, CUL4A, TADA2A, NTN1, NUCLEOLIN, SCYL1, EXOSC6, TNNC1, AUP1, SEC23A, GAA, C19orf18, DPY19L3, KCNAB2, CRLF1, ZNF394, HAPLN2, NASP, ZNF713, IQCB1, SETD7, MOBP, ZNF420, CNPPD1,
OR6B3, MAP3K15, NR4A3, GET3, RFXANK, PHYKPL, RRM2B, SLC45A4, RNF145, SMIM8, KNG1, CAPN5, TINAGL1, BCCIP, POU3F1, BSDC1, UBC, PHF7, TMEM87A, GGTLC1, RB1, N4BP1, NCALD, AC026703, EXOSC7,
PCDH15, MT1H, CLDN9, MECR, PGM2L1, ALDH1L2, NT5DC3, FKBP1B, ATG9A, ALOXE3, TAAR1, SPTLC2, C11orf52, CCNB1IP1, SYNJ2, CTBP2, CNTNAP2, PIGQ, MCC, LRRC53, STAT1, OPHN1, AKR1C8, COMT, PDZK1IP1,
CRKL, MFSD8, CC2D2A, IL12RB1, CFI, LRRC23, KCTD11, PON1, ZNF615, SARS1, TMED8, CEP131, DMPK, FIGN, BBS2, MRFAP1L1, FNBP1L, CEP19, RUNDC3B, RIOK2, RAB33A, TXNRD1, RNF8, ACD, SYPL2,
DIP2B, MYO6, LETM1, SF3B6, AMH, SSX1, SERPINB13, SEMG2, ANKRD26, SLC1A5, FAF1, TMEM100, LRP6, ARC, RALGDS, AGA, NAGK, PRKCB, MAB21L2, TANGO6, TPPP, SEC24D, H3C11, MTMR9, LRP11,
ATP12A, AQP11, TERT, POLN, KCNMB3, POLR1F, CALB2, MVB12A, MRPL13, BCL11A, ILDR1, LRRC10B, NFU1, FBXW4, MTMR6, SCNN1D, TUB, MB21D2, GET4, ECRG4, ZMYM5, LRRIQ1, CDK5R1, KPNA3, FRS2,
ST7, ADAMTS10, LASP1, PTCH2, ZDHHC8, PXN, CYTH4, RALBP1, SPATA33, DPM1, CLIC6, HIVEP1, LAMTOR1, ERAP1, CCL17, MAMSTR, RIMOC1, STATH, SPACDR, TP53TG5, PPIAL4G, TEX44, INPP5A, ZNF891, RBMY1B,
RWDD2B, KPNA1, CCDC159, MTSS1, RPL10A, GINS4, AP3M1, ARSG, SAP30L, SSTR2, ZNG1A, DLX5, C14orf39, BCL9, TREML4, PTBP2, ARHGEF10L, PLOD1, MRM1, PSAPL1, RNASE6, PRPF4, PIANP, TFDP2, MYO10,
TTC14, DAGLB, H3-5, RPL13, POLE, STARD3NL, HDAC2, WWC3, ZNF711, ZNF354A, DSG1, VIPAS39, MACROD2, CDH7, AQP5, MORN1, ZNF579, TASOR, DHX16, UNC13A, PCDH10, RPS3A, CLK2, HSD11B1, PCBP3,
HTR1D, HOOK1, CD300LF, SH3BP1, ZNF585B, TAGLN3, HSD17B13, SLC7A7, SERTAD3, PDZD11, ABCC11, FAM27B, CD84, LSM6, MAST1, TYMP, WDR72, ERCC6L, SYVN1, FNBP1, FAM120A2P, SIRT3, MRPS27, ABHD14A-ACY1, INPP1,
CT47A11, DPYD, SCN1B, MGAT1, MICU2, NDUFB9, METTL18, MBLAC1, RAB21, ANKRD37, I3L0F6, LIMD2, MTPAP, HECA, SLC25A5, FKBP14, EEF1AKMT1, RABEPK, FIGNL1, EGFL8, CCN4, HSP90AA1, EVC, B7WPI5, FANCL,
GCC1, NBPF15, SPEN, MIS12, TRAPPC6A, CHAD, UCHL1, ARPC5, C1QTNF9, H2AB3, ZNF513, CEP63, ICA1, SPRR2F, GLOD4, ICOSLG, DET1, ZNF76, STARD9, H3C13, GAGE2B, JPT1, CDK2AP1, ZFP90, ZNF540,
ZCCHC2, ANKRD17, GLRX, CDH22, KIAA1191, RFXAP, WIPF2, ZNF90, RBBP8, KLHL29, C12orf76, NR1I3, TSPYL5, C22orf23, DDHD2, TBC1D26, ARID2, BICRA, ZNF155, SLC30A2, SLC25A35, PNCK, PLCH2, PGBD2, KDR,
ZNF749, CBFA2T2, ZNF593, DYDC1, NFAM1, TMPPE, MEOX1, CACNB2, LSM5, ACOD1, ZNF576, STK16, GTSE1, SLC7A5, SGCG, NAP1L3, AOPEP, TM2D3, PKD2, GPR160, TIMM29, LGALS12, UBR4, HPRT1, FGGY,
CRADD, RAB3IP, RNF24, CLPS, PLPP7, CCT6A, HABP4, AMACR, KRT19, ZNF790, NBAS, XIRP2, SLC9A7, NPC1, PRLR, STOML1, PRSS1, HVCN1, KCNH2, EMSY, EIF4G1, SLAMF8, EEIG1, DUSP22, MYH7B,
JRKL, GADD45G, OTUB1, OSBPL3, NEIL3, ADGRD1, AKR1C1, PCDHB10, ITPK1, SRCIN1, RNF207, RNF2, LPIN1, IMPACT, MORN5, POMP, ZNF180, NR2C1, LGALS2, RAD51C, RAB18, EXOSC1, WRAP53, OR9K2, RHBG,
PPFIA4, ZNF267, PNPT1, AKAP19, GATM, GTF2IRD2, IL17RB, HRK, IFT27, ZNF415, GCOM1, USP1, SULT2B1, APOL6, MOB2, TRAPPC8, NCKAP5L, LURAP1L, PMPCA, NQO1, KIF5B, SOX17, ASAP2, MLC1, SETD1A,
TRIM59, HAO2, CWF19L1, NOXO1, UBQLN2, UBA3, ANAPC7, SLC4A9, COA7, ZNF672, GTPBP2, CERCAM, FOXD4, PREX2, ZBED3, PLCXD1, DLK2, MPLKIP, BCLAF1, ARL4C, GLB1, GLIPR2, ACOT2, RNF187, EML3,
KLHL20, TCEA3, ZC3H3, KRT40, MYH6, KRT33A, EIF3B, FRA10AC1, LTN1, NCOA2, BMPR1B, MED4, CYBA, CHMP1A, IRX1, COMMD3, ACVR1C, DBI, CXCL1, MAGEB18, HELB, PODNL1, CTDSPL2, NMU, CCDC110,
UBE2M, KLHL38, ZCCHC8, STK17B, MLX, GNAI1, TDRD5, EIF4B, RPL18A, ZNF583, RPS6KA5, TTC29, HSF5, ANGEL2, DHRS2, SLC38A1, INCENP, PHOSPHO1, STAU1, XAGE2, HOMEZ, METAP1D, ZNF549, NLRP4, CETN2,
PAIP2, CDK1, RARA, CUEDC2, PARP12, PDE8A, BORCS6, FBXL16, PSAT1, TSR3, PKP4, MANEAL, MARCHF11, ADAMTS4, LSM14B, UBE2I, NRGN, C2CD5, GABARAPL2, TGM4, GADD45B, MCOLN1, LRRC75A, TINF2, INTS11,
UBAC1, MCRIP1, TAF4, MTHFD2, ZNF419, SMARCAD1, H1-4, TMEM143, EPB41L4B, MAP7D2, FCGBP, LRRC43, TPI1, SLC16A8, LRIT3, NMNAT1, IFI27L1, QPCT, ZBTB34, DEGS1, RAB32, TPRG1L, GABRA6, KDM3A, FAM153B,
JUN, TIMP2, RPA1, KRT5, KLHL4, PTAR1, NUFIP1, NUP58, HOXD12, IL7, ATAD5, SIAH2, UBP1, ACADS, CCR9, THEM4, SLC25A37, DCTN1, EDN3, ABI3, PHF8, ZNF263, POPDC2, SAT2, SERPINA1,
POC5, THADA, KRTCAP2, TSPAN15, SP100, SAFB, TMEM138, SIRPB2, IVNS1ABP, CAV1, ABCB1, LMBRD2, IRAK2, BAG4, ZNF500, GTF2H5, RUSC2, WDR6, SERP2, HNRNPAB, COPB2, ATP13A2, PAIP1, IQGAP3, TLCD1,
TLR2, PDK2, ACOX1, COMMD9, ACOT4, FBXL15, DNAJB2, ATE1, BACE1, AFF2, SHH, P4HTM, GSR, PGK1, ME3, OPTN, SS18L1, USP28, PCID2, DCHS2, RPL17-C18orf32, PAK2, ESR1, DEFB124, TUBB3,
ST6GALNAC4, NR1D1, TMEM37, WDR25, SRRM3, RASA4B, PSMC6, CASP3, AP1AR, FAM149B1, IL20RA, MORC3, YAF2, APOA5, MFAP1, PRMT9, RNF113B, TERF1, TXNDC5, NOBOX, ASS1, ANKRD45, SNIP1, PKIG, PPP2R5D,
AP4B1, HAUS2, ZBTB43, RSPH14, EXTL3, PRMT7, SREBF2, FSIP1, ADRA2C, AP4E1, SUDS3, ZNF560, NEDD8, MTX2, MAGEC3, DNAJC1, MYSM1, BDNF, SPRED1, CLYBL, SLC41A1, YJU2, FRG2C, HTR6, PDS5B,
PKHD1L1, PNMA5, SMPD4, SYF2, CMTM2, ZNF79, PAK1IP1, ALDH2, ZNF365, SLC9B1, CSNK1G1, CCDC24, CDH6, LINC01599, NEXN, ACADSB, ASTN2, ARID1B, SH3GL1, PYCR1, SYNC, RASGEF1B, PLEKHB2, PIK3C2B, FAM50B,
AIMP1, PRLH, PIGA, METTL25, TPM3, SLC10A3, CASQ1, ATP8B1, NLE1, ACVR1, DPPA5, MME, RABL6, TMSB4XP4, ADAM15, ITLN2, RNF111, H4C3, ULBP3, GPHRA, PTP4A3, DENND1A, RTBDN, PPP1R15B, B4GALT6,
SPOUT1, FRMD4B, JCAD, CTAGE9, SATB2, BRD1, PPP1R12B, TNFSF10, ZFP36L2, ZNF492, COL16A1, SPSB1, HSD17B2, ANKRD42, CACNA2D2, UBE2D1, VSIG1, CEACAM4, CASP2, RAB39A, GCNT4, ZBTB11, SAMD14, SSC5D, INTS12,
RMND1, NCAPD3, AC002321, H2AJ, XRCC4, TAMALIN, FAIM, ARHGAP45, CPOX, ITPRID1, PRG2, ACSF3, CDC23, GNL3, TK2, HSPBAP1, BFSP2, FEN1, FCF1, SNX25, CCNE1, FBXO9, PCBD1, HERC1, MYD88,
TMPRSS9, LHFPL6, MED27, MAU2, TRAPPC2L, BORA, TNFRSF19, KIAA1755, GFM1, GPR156, GUCY1B1, CFAP20, PDZD4, MMEL1, CLSTN3, LPIN3, EFHC2, ID3, CLEC7A, SAP130, NR1H2, ACOT13, SEMA4D, P2RX2, USP17L15,
FGFR2, GK2, FOXL2NB, GSTK1, TFE3, HROB, DPYSL4, AADACL2, CDH1, ZNG1B, NOD1, LRRC19, POLR2F, TGIF2, NPIPB15, NUFIP2, KCNF1, NIPSNAP1, POP4, EPCIP-AS1, PERM1, FAM156A, HOXC6, CFC1, MYH3,
INTS14, OLFML1, LRRIQ3, RPS23, GRAMD1C, PJVK, NHS, NUDC, NELL2, MAML2, PICALM, MYLK3, ADAMTS19, ABCB7, RNF138, PALLD, AARS1, JCHAIN, THAP3, LRRCC1, OBP2A, AMT, SCMH1, FAT4, PTPRF,
SPOPL, PRDX2, MAPKAP1, GABPB1, ASB6, C18orf63, MYOG, SCN7A, DNAI4, MCOLN3, ZNF75D, DNPH1, NEXMIF, BLCAP, PMFBP1, EBI3, SNX11, OLAH, MMUT, FAM110C, TNFSF13, CDYL, IZUMO4, DDX47, GPS2,
NLRC5, CBX6, HNRNPA3, PAK6, MIEF2, IL5RA, SUPT16H, SERTM1, KHDC3L, NUCKS1, Q9H3B6, RHBDD3, SUPT3H, LRP5, PLIN5, PSPH, TACO1, ELK4, ASB15, NDST2, TEKT3, RLF, SLC33A2, GRIN1, SNHG32,
GZF1, TPTE, SPINK8, POMGNT1, GATAD2A, ZNF519, CYP20A1, TMEM198, PCOLCE, RPL27A, MAPRE1, RPL11, SLC5A11, SAXO2, CCKBR, MROH9, INMT, SCAP, H4C12, H3-4, SWAP70, SNX13, ANKRD36BP1, ADAMTS14, RCN1,
LARP1, SLC25A24, PPP2R5B, HOXD4, CBX4, ITGA3, MAP3K7CL, LHFPL3, DYNC1LI1, NABP1, PRAME, FFAR3, MACC1, SHPRH, NOP14, NCOR2, ENTPD2, ARL17B, GSDMB, HERC6, CRMP1, UTP25, NUDT8, DPH1, NEO1,
BAP1, SFRP5, E4F1, ARMCX3, TRIM61, TRPM3, LINC02907, TM7SF2, MTF2, HLTF, ARHGEF6, SPACA5, LOXL2, CREBBP, PIM2, BGLAP, ABCC5, DRC5, PRELID2, SLC38A7, ZFP2, EHD2, TGM2, SNX27, TSPAN18,
SOD1, NRIP3, HEATR5B, CBX8, GOT1, CARD19, DIS3L2, LIF, SCNN1A, SPATA18, CDKN2C, NME6, NDUFA13, RIPOR1, FAM186A, MARCHF9, SLC2A1, TACR1, TAFA3, WFS1, SNCAIP, PNMA1, CSTF3, GTF3C4, KAT5,
TMA7, RHOBTB1, EOLA1, FGFR1, MAOB, MAT2A, DEFB129, ANP32A, TSC22D2, RFPL2, SIK3, SIGLECL1, EIF2S3B, SRSF2, DOCK10, DYM, UBTD1, SRF, GPR157, KIAA1549, PPP1R3D, SEC14L1, ZNF669, GFER, CTCFL,
TAF12, BEX4, DNM1L, ERAL1, PRRX2, CUL7, P2RX5, MAGI2, NUDT7, KMT2A, FREM2, PRCD, ARL15, ZCCHC10, KRT86, ZNF805, EVX2, DEFB108B, OR8K1, LCNL1, DCP1B, SOCS1, SLC31A2, HTATIP2, MADD,
ZNF518B, TNKS, LLPH, PPP1R12A, RTL9, ADPRH, SH3BGRL2, TBC1D3H, SLC26A10P, DEF6, SLC60A2, PSMB1, DNAJC16, ZNF653, NANS, HYPK, RUNX1, RASGRP3, D6REZ9, PTPRZ1, GRN, TMEM243, BIVM, CRBN, ORMDL3,
TTC38, USP17L25, AP4S1, ZNF213, GXYLT1, PAMR1, SYNM, CARF, ARL13B, CSNK1G3, PYCR3, PPA2, LOXL4, HP1BP3, PEAK1, REG1A, WDR5B, CHPF2, H2BC3, ADCY2, ACRBP, COL18A1, MOK, CD69, PHF20,
SRRT, NAA15, COX10, EIF2S1, ZFAND6, SOX11, ACSL4, PTK7, TMEM214, TNFRSF13C, NKRF, UBE2QL1, SVOP, RTP4, CDCA7L, NDUFA7, SLC67A2, NDUFB1, ELMOD3, TTC39B, IQCC, CD2, TM4SF18, DEFB1, TEX29,
PLEKHH1, HSD3B1, EPM2AIP1, DPF1, OFD1, SLC35B4, PMM2, UQCC4, ZCCHC3, OTUD6A, DPP9, KATNA1, CCDC170, TCF23, NLRP12, MED24, CRYBB3, IFT56, MAGEB5, GBA2, PEX5, VSIG10, MGLL, DBN1, GPR139,
MRPL42, MEOX2, FAM182B, TMEM50B, GLG1, INAVA, ARHGEF16, GPALPP1, STK11, MYPN, HS6ST2, LONP1, ZNF487, CAMTA1, SEPTIN1, CSTPP1, H2AB1, ZNF586, WASHC5, MAD2L1BP, INPP5E, ABCC12, POLR3A, PRAMEF8, RAC1,
IRAK1, APOM, TNNT2, TKT, TMEM147, NOL9, STK17A, COPG1, OR52B6, ZNF594, PPP4R3B, MATCAP1, SFI1, DLG3, RSPH4A, ARSA, EEF2K, PLGLB2, BAALC, APOBEC3F, ZBTB9, FASTKD4, MRFAP1, ELOVL2, MRPS22,
SLC35F3, SLC13A4, MED17, ZNF662, NGLY1, LY6G5C, BHMT2, VPS50, RNF130, ZYG11A, ZEB2, FBXO2, UTP14A, FILIP1L, SLC17A9, CDC37, SH3BGRL3, UFL1, NALF1, ANGEL1, ZNF141, PRKACB, HLA-DQA1, CPT1B, ATP10B,
MTSS2, ESR2, TRIM33, AGPAT4, ALX1, PDHX, TMEM107, NUDT3, NFE2, NDEL1, SYS1, SEMA4C, D3DNK7, HTRA1, RPRM, ARV1, NECAP2, PSD3, MFAP4, ENPP7, ATXN7, INSYN2B, TMPRSS13, FAM20C, LCORL,
RNFT1, ZNF764, MRPL54, SATL1, DDIT4L, EFS, ZNF337, PAQR3, SLC35A3, UBE2Q2, EIF4A3, RNF170, ACSM3, TMEM8B, GBF1, OLFM1, TOR1AIP2, I3L2F9, LARS1, NUDT1, LIPJ, RNF25, FAM89B, STIM2, NDST1,
ANKRD10, MATK, KCNA4, LRRC27, CCDC9, RPS19BP1, PRR33, PBX2, ERMARD, DCLRE1B, RBM3, UQCC1, PRR15, STAT5B, ETAA1, KYAT3, SLC36A1, ICAM1, GPR132, SH3KBP1, MAK, DNAJB14, TGFBR1, PENK, CD151,
CRH, CAPZA1, SMOC2, ISCA1, RNASEH2A, CD36, HOXB9, SYTL5, TVP23A, PSRC1, KNTC1, DRC4, ZNF573, KCNJ12, PCDHB5, PEX5L, RAB9B, GNL3L, CUBN, DDC, EP400, RFPL3, IPPK, DHRS7B, DTX2,
NICOL1, UQCC5, ZNF460, SCOC, KIF12, ATP6V0A2, RFNG, EIF3CL, HCCS, CNOT9, NAALADL1, LOC81691, RBM12, GXYLT2, TRIM26, GON7, KRT75, CTNNA3, ANKRD18A, ANAPC4, ATG4A, TMEM222, ANO1, E7ENX8, COL11A1,
RGS10, MRPL47, SMIM7, BTRC, LRRC49, TAF9, AKAP4, HLA-DQA2, SSBP4, UTP20, Q9P1L5, CCDC141, ATP2A3, NENF, ACSL6, RASAL2, NAMPTP1, PSAP, NXF3, MRPL16, CYFIP2, ALCAM, PPP1R14D, APP, DUSP2,
SECISBP2, PPP2R1B, NFYA, ECE1, FBXO5, NFE2L1, IGFBP2, WNT4, CLPP, ADAM10, TAF13, CDC7, GRIK4, NPTN, LGMN, CMSS1, KCNA3, LRPPRC, NETO2, WFDC1, RBMY1A1, CAPS2, MUC1, DGCR6, MESP1,
PARP8, NEUROG1, GNAS, MATN2, TUBB2A, PFDN6, KLHL24, IER2, AREL1, IL17RE, ZFAT, ACSBG1, RPSA, UBXN7, NOM1, DOK1, SLBP, PRNP, PDK4, TRAPPC10, MTCL2, PAWR, SSMEM1, FBXO30, FBXO41,
ZSCAN12, MAP6D1, CST4, USH1C, SSBP1, VEGFC, AVEN, KCTD8, CCDC85B, VIRMA, RPL21, TDRD6, ATF2, WTAP, UBAP1, TMEM229A, INSRR, AKT3, KRT27, KHDC1, TRIP11, PREP, PKN1, AKIRIN1, DLST,
FBN3, H2AZ1, HDLBP, NPTX1, TRIO, ASCC2, FAM90A1, JAG1, MPDZ, UBE2C, MSANTD4, RELCH, SLC12A6, COMMD5, SCN2B, FHIP2A, TFAP2B, DHX38, TCAP, GRIK1-AS2, CMC1, GIMAP2, C1orf198, ARRDC1, MYCBPAP,
KLHL17, STING1, QRICH2, SERINC5, DEDD2, TSHZ2, SASH1, CLN5, SHISA8, HDX, MYH8, ZNF778, DHX40, PLA2G1B, CDK8, KIRREL2, INTS1, SLC71A1, KIAA0232, KIF3A, PTPN7, TGFBI, PEX13, MRPL48, CPT1A,
TMEM14A, HMG20B, ECI1, EPAS1, SNX6, MAPDA, ACHE, NDUFB5, VRK2, FAM114A1, STRAP, BANF1, PARD3B, BRI3BP, TRPC7, ARHGAP1, KDM1B, PCDHGC4, TRAF6, CRX, HSPB2, NCAM2, KRT18, TTLL10, MAP3K10,
FAM209A, CALCOCO1, STMN1, SGPP1, RDH12, TAF15, OR4K15, C1orf115, ATP2C1, SCFD1, SRI, ETS2, CECR2, FZD5, HDHD3, EEF1E1, TNC, MTOR, ITGB7, DNM1, PHC3, RAD51B, SPPL3, RDH13, ZZEF1,
DCAF12, TRAPPC2, UNC45A, GAGE12B, PPOX, SLC39A9, CTU1, HMGCS2, ARHGEF33, GOLGA3, PREB, DEMA1, PBLD, ADIRF, PDIA2, GPIHBP1, UBL3, C8orf58, TBX22, AQP12B, DAAM2, SLC48A1, P2RY13, PHF23, F8A3,
FAM47B, ROBO3, MT1E, CYB5D2, UNK, PFKFB2, C20orf144, RAN, SNRPD1, TIAL1, TMEM234, HSPA4L, HEYL, MCRS1, CLCN7, TMTC2, TOP2B, GIT1, SDHAF1, HHIPL1, LZTFL1, ARMC9, ANTXR1, GGA2, MXD1,
TMSB4X, ROCK2, FOXN4, ELAC2, XKR4, WDR54, GREB1L, TLCD2, SPINK9, NFYB, PDZRN3, METTL13, TULP4, SLC5A3, CACNA1B, SLC25A25, POU2AF3, UTP11, B3GALT6, SORCS2, MEI1, ZRSR2, DACH2, TM2D2, ZBED8,
STIMATE-MUSTN1, SIK2, POLR2C, PTPRR, DGCR2, TMEM106C, GID4, SMC4, RDH11, ZNF418, NCOA6, SETD6, DNAJC17, RBM23, PHC1, TXNDC11, MAGED4B, DDB2, NHP2, RGL3, SDC4, NME3, ANKRD61, S1PR3, PIAS2,
FOXL2, ZNF875, ARHGEF19, HDGFL2, POTEH, ELOA, DDX17, RHBDD1, ANO6, DNTTIP1, ZNF232, COPZ1, NQO2, ARHGAP9, NOSIP, HLA-DOA, INPP4A, GPR101, ASAH2, CBR1, NDRG1, DCTN4, EFHC1, ZSCAN16, MMGT1,
AQP3, DDT, TSSK3, DPPA2, MED11, CLDN3, LACTB, TRIM24, DYNLL2, ZDHHC2, SPHAR, INHBB, MAPKAPK2, MTMR1, RSRC2, TMC1, DNAJC7, PRKACG, TRIM37, IGLON5, CHTF18, PLA2G12A, PITPNM1, GPRC5A, NLN,
PHLDA3, EZH2, KGD4, ANP32B, ZFP36L1, SOD3, TSHZ3, B3GLCT, IFNA1, CALHM3, NUPR1, ZNF195, NUDT2, PLA2G4D, LRRD1, DIRAS2, INTS13, NOVA2, SLC39A7, CEBPZOS, RPS3, TCL1B, SAXO4, OCIAD1, ARVCF,
OTOS, MAVS, CEP68, POLR2E, CGNL1, CYP3A4, GSTO2, TRMT61B, CYSRT1, CDYL2, PRP4K, KCNA6, CD81, GNA12, AFG2B, CMAHP, MCTP1, NUDCD2, GUCY1A2, ATP1A1, ZNF157, ZNF706, ADNP, EXOC3-AS1, Q6ZVU4,
QSOX1, LTC4S, KANSL2, EEF1B2, FAM193B, APOD, NIT2, RFC4, B4GALNT4, MFSD11, PHETA2, UNC5A, WASH4P, MYO5C, MT-ND1, DOCK5, MGAT2, TUBA8, PFDN2, HSPB7, ACTC1, MSLN, SGPP2, EXPH5, STRN4,
LMX1A, SLC25A51, NOL3, SARS2, SGMS1, PLXNA4, PRKRIP1, ZNF107, ZNF605, EPHX1, FCHSD1, NDOR1, UTP15, CRELD2, TMEM59L, GPR18, HEATR9, PEPD, POU6F1, SOD2, RAB30, MDGA2, SIGLEC8, NTMT1, USP3,
FMR1, DIXDC1, TTC21B, NRIP2, TFB2M, RTKN2, PBRM1, SFT2D3, RESF1, SMS, CAND2, KANK1, GSTT1, NKX2-3, TPM1, PIK3CD, SLC25A30, HDHD5, UBA6, MICALL1, CCDC169, RSL1D1, WARS2, SLC38A2, AGAP6,
RAX, ANKRD13C, BMP1, TMEM109, SLC1A4, VAPB, IFT38, MIEF1, TH, KPNA7, RND3, SMTN, MRPL18, AGTRAP, SELENOK, PJA2, ZMYND15, RAB11FIP5, SEH1L, GNRHR, FCRL2, RAB11B, SBDS, GABRQ, EXT1,
ERMP1, C14orf93, TMBIM1, DEK, CSE1L, RBM46, ANKRD13B, TRIM42, ZSCAN25, TOR2A, SYNE1, CA9, ZPBP, GPD1, CYP2D6, AXL, FFAR2, AUTS2, SRM, UBR5, GSTM5, NMB, COPS4, MRPS14, CPNE2,
ARHGAP30, PLCG1, LRRC47, SYT16, GNAZ, SKIC2, SLC35A4, PHF3, FJX1, CADM1, DPF2, CHIC2, GRM5, HOGA1, ARHGEF15, EPS8L3, OXCT1, VXN, SLC46A1, SMU1, MANF, DOCK8, ARF3, CBARP, PRELID3A,
ASH1L, C1orf50, ALG13, POU2F3, FZD4, AGO2, FLG, ZFAND3, CROT, ZC3H4, TMEM161B, CDK7, HSD17B3, NUP155, VPS25, HSPE1, SLFN12L, ZNF26, ZDHHC4, CCDC39, NOCT, ACADM, IL36RN, YBX1, UBN2,
UCP2, FHOD1, VPS37C, ZC3HAV1, SNHG28, MUC5B, BAMBI, NPTX2, LRRC25, RAB3C, CCNL2, POMT2, PRKAA1, CCDC126, KIAA1549L, CSRP1, PECR, NEURL1, ARHGDIA, INTU, PRKCSH, NDUFB8, TBATA, VPS26B, RARRES1,
RABL2A, CLECL1, MITD1, NEK3, APCDD1, TMEM86A, RHNO1, PAFAH1B3, MDN1, ZNF302, ZDHHC24, APH1A, DCBLD2, KHDRBS2, AMY2B, DCTN6, SUMO1, TTI2, HHAT, MND1, CCDC181, KIAA1143, LPL, SPTBN1, TMEM132C,
S100A9, MCAT, HIC2, UST, DECR2, PKD1P1, TAF8, EXOC3L4, H1-5, ZNF384, FGF12, PXYLP1, EFNA4, DHX8, PLCB1, BRDT, TLNRD1, TTC19, CASP6, CYLC1, TP63, NONO, GRHL1, COL27A1, DIAPH1,
CFAP161, MSH6, SERGEF, RAPGEF5, PAK1, PPP4R2, GTF2IRD2B, SRSF4, CCDC32, RGMB, PRDM2, RGS9BP, HYAL1, N4BP2L2, KCTD21, IFNGR1, NEK5, BATF2, DES, FHIP2B, NECTIN2, TAS2R14, TEX15, CPSF2, COX5B,
OIT3, SHISA6, H2BC26, PROCA1, PFKFB4, APOB, BTBD6, FLT4, CLEC18B, RHOQ, GMDS, PPP1R7, THEMIS, NLRC4, USP46, MAML1, ZNF142, LSM3, SGCZ, SNRNP48, PNPLA6, KIF21B, FCN1, HES6, MSI2,
SEC31B, MT-ND2, ZNF652, ABLIM3, TNFRSF10B, ADAMTS9, TLE4, ANAPC2, ARFIP1, FAR2, ZFC3H1, CARD8, ZBTB10, TMED3, ALG2, GRIK3, KTN1-AS1, WNT2, FANCM, STARD13, LRRC39, AQP4, BCL2L2, LIN7C, TMED2,
NISCH, PYCR2, FBXO27, SREK1, TRAF2, KRT79, WDR64, TEKTIP1, PSG11, PTPRE, CKAP4, LRRC7, PPFIA3, LRFN5, CUL9, PGPEP1, CLDN14, PTGER4, ZNF148, APTX, COQ8B, TMEM236, YPEL2, ZNF768, ABCG1,
NXPH2, IMMP2L, GSDMD, STAU2, KREMEN1, PRICKLE1, ZNF382, LIG3, IFIT1, FBXW5, DBP, ERMAP, RPA2, EDA2R, PIGF, LL0XNC01-19D8, METTL9, DERL2, STRA6, NEUROG2, CCDC160, MED23, ATG4B, MTERF4, HNRNPF

Gene set: Ovary
